# regulation of DNA repair

Organism: Xenopus laevis
Source: Gene Ontology annotations
Aspect: biological process
Evidence codes: IEA electronic annotation; ISS sequence or structural similarity

Any process that modulates the frequency, rate or extent of DNA repair.

Genes annotated directly (4):
- parg.L (poly(ADP-ribose) glycohydrolase L homeolog): acts upstream of or within, IEA
- bkgd.L (beta-keto-L-gulonate decarboxylase L homeolog): acts upstream of or within, ISS
- usp1.S (ubiquitin specific peptidase 1 S homeolog): acts upstream of or within, IEA
- usp1.L (ubiquitin specific peptidase 1 L homeolog): acts upstream of or within, IEA

Further genes annotated to more specific terms (33):
- rtel1.L (regulator of telomere elongation helicase 1 L homeolog)
- skp2.L (S-phase kinase-associated protein 2, E3 ubiquitin protein ligase L homeolog)
- terf2ip.L (TERF2 interacting protein L homeolog)
- babam2.L (BRISC and BRCA1 A complex member 2 L homeolog)
- parpbp.L (PARP1 binding protein L homeolog)
- prmt1.S (protein arginine methyltransferase 1 S homeolog)
- rnf126.L (ring finger protein 126 L homeolog)
- kmt5b.S (lysine methyltransferase 5B S homeolog)
- dhx9.L (DEAH-box helicase 9 L homeolog)
- helb.L (helicase (DNA) B L homeolog)
- rnf168.S (ring finger protein 168, E3 ubiquitin protein ligase S homeolog)
- chek1.S (checkpoint kinase 1 S homeolog)
- brcc3.L (BRCA1/BRCA2-containing complex subunit 3 L homeolog)
- kmt5c.L (lysine (K)-specific methyltransferase 5C L homeolog)
- prmt1.L (protein arginine methyltransferase 1 L homeolog)
- rnf168.L (ring finger protein 168, E3 ubiquitin protein ligase L homeolog)
- fignl1.L (fidgetin-like 1 L homeolog)
- babam1.L (BRISC and BRCA1 A complex member 1 L homeolog)
- tp53bp1.L (tumor protein p53 binding protein 1 L homeolog)
- abraxas1.S (abraxas 1, BRCA1 A complex subunit S homeolog)
- dek.L (DEK proto-oncogene L homeolog)
- rnf8.L (ring finger protein 8, E3 ubiquitin protein ligase L homeolog)
- polq.L (polymerase (DNA directed), theta L homeolog)
- plk1.S (polo like kinase 1 S homeolog)
- fbxl19.S (F-box and leucine-rich repeat protein 19 S homeolog)
- rnf8.S (ring finger protein 8, E3 ubiquitin protein ligase S homeolog)
- actl6a.S (actin like 6A S homeolog)
- parp1.L (poly(ADP-ribose) polymerase 1 L homeolog)
- kmt5b.L (lysine methyltransferase 5B L homeolog)
- rnf126.S (ring finger protein 126 S homeolog)
- slf1.L (SMC5-SMC6 complex localization factor 1 L homeolog)
- hdgfl2.L (HDGF like 2 L homeolog)
- mre11.L (MRE11 homolog, double strand break repair nuclease L homeolog)

Identifier: GO:0006282
Parent terms: is a regulation of DNA metabolic process; is a regulation of cellular response to stress
Regulates: regulates DNA repair
Child terms with annotated genes: negative regulation of DNA repair (7); positive regulation of DNA repair (21); regulation of double-strand break repair (25)
